interleukin-13 receptor complex
Homo sapiens, Gene Ontology annotations

A protein complex that binds interleukin-13; consists of two chains, interleukin-13 receptor alpha1 chain and interleukin-4 receptor alpha chain.

Identifier: GO:0005898
Synonyms: IL-13 receptor complex
Parent terms: is a plasma membrane signaling receptor complex
Aspect: cellular component
Evidence codes: IPI physical interaction; TAS traceable author statement

Genes annotated directly (3):
- IL13 (interleukin 13): part of, IPI PMID:18243101
- IL13RA1 (interleukin 13 receptor subunit alpha 1): part of, IPI PMID:18243101; TAS PMID:9013879
- IL4R (interleukin 4 receptor): part of, IPI PMID:18243101
